Disease: focal segmental glomerulosclerosis
Species: Homo sapiens
Database: Alliance of Genome Resources disease annotations
Description: A clinicopathological syndrome or diagnostic term for a type of glomerular injury that has multiple causes, primary or secondary. Clinical features include PROTEINURIA, reduced GLOMERULAR FILTRATION RATE, and EDEMA. Kidney biopsy initially indicates focal segmental glomerular consolidation (hyalinosis) or scarring which can progress to globally sclerotic glomeruli leading to eventual KIDNEY FAILURE.
Identifier: DOID:1312
Synonyms: FGS; focal glomerular sclerosis; Focal Glomerulosclerosis; Focal Sclerosing Glomerulonephritides; Focal Sclerosing Glomerulonephritis; FSGS
Parent terms: is a glomerulosclerosis
Child terms with annotated genes: nephrotic syndrome type 2 (6); focal segmental glomerulosclerosis 1 (6); focal segmental glomerulosclerosis 2 (1); focal segmental glomerulosclerosis 5 (1); focal segmental glomerulosclerosis 6 (1); focal segmental glomerulosclerosis 7 (1); focal segmental glomerulosclerosis 8 (1); focal segmental glomerulosclerosis 9 (1); focal segmental glomerulosclerosis 3 (1)
Evidence codes: IAGP association of genotype and phenotype; IEA electronic annotation; IEP expression pattern

Associated genes (31):
- MIR193A (microRNA 193a): implicated via orthology, IEA based on Mir193a (Mmu)
- TRPC6 (transient receptor potential cation channel subfamily C member 6): implicated, IAGP PMID:22980509; IAGP PMID:15924139; IAGP PMID:15879175 | implicated via orthology, IEA based on Trpc6 (Rno)
- LIPC (lipase C, hepatic type): implicated via orthology, IEA based on Lipc (Rno)
- MMP9 (matrix metallopeptidase 9): marker via orthology, IEA based on Mmp9 (Rno)
- CCL3 (C-C motif chemokine ligand 3): marker, IEP PMID:17684420
- ACTR3 (actin related protein 3): marker via orthology, IEA based on Actr3 (Rno)
- ACTN4 (actinin alpha 4): implicated, IAGP PMID:10700177
- VWF (von Willebrand factor): marker, IEP PMID:22295953
- MYO9A (myosin IXA): implicated via orthology, IEA based on Myo9a (Mmu)
- ANGPT2 (angiopoietin 2): marker via orthology, IEA based on Angpt2 (Rno)
- MMP2 (matrix metallopeptidase 2): marker via orthology, IEA based on Mmp2 (Rno)
- PPP3CA (protein phosphatase 3 catalytic subunit alpha): marker, IEP PMID:26436650
- TMEM63C (transmembrane protein 63C): marker, IEP PMID:30900988
- AGT (angiotensinogen): marker via orthology, IEA based on Agt (Rno)
- AGTR2 (angiotensin II receptor type 2): marker via orthology, IEA based on Agtr2 (Rno)
- SRGAP1 (SLIT-ROBO Rho GTPase activating protein 1): implicated via orthology, IEA based on Srgap1 (Mmu)
- SERPINE1 (serpin family E member 1): marker via orthology, IEA based on Serpine1 (Rno)
- CMAS (cytidine monophosphate N-acetylneuraminic acid synthetase): implicated via orthology, IEA based on Cmas (Mmu)
- LPL (lipoprotein lipase): marker via orthology, IEA based on Lpl (Rno)
- SHH (sonic hedgehog signaling molecule): marker, IEP PMID:24744439
- HSPB1 (heat shock protein family B (small) member 1): marker, IEP PMID:21931298
- CD2AP (CD2 associated protein): implicated, IAGP PMID:12764198
- TNFAIP2 (TNF alpha induced protein 2): implicated via orthology, IEA based on Tnfaip2 (Mmu)
- RAP1GAP (RAP1 GTPase activating protein): marker, IEP PMID:24642466
- PPP3CB (protein phosphatase 3 catalytic subunit beta): marker, IEP PMID:26436650
- CASP9 (caspase 9): marker via orthology, IEA based on Casp9 (Rno)
- TRIM8 (tripartite motif containing 8): implicated, IAGP
- PIAS1 (protein inhibitor of activated STAT 1): marker via orthology, IEA based on Pias1 (Rno)
- VLDLR (very low density lipoprotein receptor): marker via orthology, IEA based on Vldlr (Rno)
- AGTR1 (angiotensin II receptor type 1): marker via orthology, IEA based on Agtr1a (Rno)
- HR (HR lysine demethylase and nuclear receptor corepressor): implicated via orthology, IEA based on Hr (Rno)

Further genes annotated to more specific terms (15):
- ACE (angiotensin I converting enzyme)
- ACTN1 (actinin alpha 1)
- ACTN2 (actinin alpha 2)
- ACTN3 (actinin alpha 3)
- ANLN (anillin, actin binding protein)
- ANXA5 (annexin A5)
- CRB2 (crumbs cell polarity complex component 2)
- INF2 (inverted formin 2)
- MYO1E (myosin IE)
- NPHS2 (NPHS2 stomatin family member, podocin)
- NR3C1 (nuclear receptor subfamily 3 group C member 1)
- PAX2 (paired box 2)
- PLA2G7 (phospholipase A2 group VII)
- PLAUR (plasminogen activator, urokinase receptor)
- PLCE1 (phospholipase C epsilon 1)
